# RB1

Organism: Homo sapiens
Source: Harmonizome dataset NURSA Protein-Protein Interactions
Set type: interacting protein
Association: protein-protein associations by co-occurrence of proteins in complexes recovered using IP-MS
Measurement: protein complex by immuno-precipitation followed by mass spectrometry

retinoblastoma 1. The protein encoded by this gene is a negative regulator of the cell cycle and was the first tumor suppressor gene found. The encoded protein also stabilizes constitutive heterochromatin to maintain the overall chromatin structure. The active, hypophosphorylated form of the protein binds transcription factor E2F1. Defects in this gene are a cause of childhood cancer retinoblastoma (RB), bladder cancer, and osteogenic sarcoma. [provided by RefSeq, Jul 2008] (NCBI Entrez Gene Database, 5925)

Genes (2):
- E2F1 (E2F transcription factor 1)
- TFDP1 (transcription factor Dp-1)

Link: http://www.ncbi.nlm.nih.gov/gene/5925
